# Peri-islet Schwann cells

Organism: Mus musculus
Source: PanglaoDB
Organ: Pancreas
Germ layer: Endoderm

Canonical markers (1):
Gfra3

Other markers (15):
Egfl8, Fign, Gfra1, Gfra2, Gulp1, Insc, Lrrtm1, Mpz, Ngfr, Olfml2a, Pnliprp1, Sema3b, Slitrk2, Slitrk6, Vgll3
